ARL5A
Homo sapiens, miEAA, NPInter mature

microRNAs (31):
hsa-miR-1252-5p, hsa-miR-125b-2-3p, hsa-miR-1269a, hsa-miR-150-3p, hsa-miR-183-3p, hsa-miR-192-3p, hsa-miR-224-3p, hsa-miR-30b-3p, hsa-miR-3163, hsa-miR-32-3p, hsa-miR-323b-3p, hsa-miR-335-3p, hsa-miR-33a-3p, hsa-miR-340-3p, hsa-miR-369-3p, hsa-miR-377-3p, hsa-miR-410-3p, hsa-miR-4282, hsa-miR-4289, hsa-miR-429, hsa-miR-489-3p, hsa-miR-513a-3p, hsa-miR-514a-3p, hsa-miR-514b-3p, hsa-miR-548b-3p,
hsa-miR-548l, hsa-miR-559, hsa-miR-579-3p, hsa-miR-624-3p, hsa-miR-656-3p, hsa-miR-802
